decreased cell population growth on methionine nitrogen source
Schizosaccharomyces pombe, PomBase single-locus phenotype annotations

A vegetative cell population growth phenotype in which cell growth is decreased relative to normal in a medium containing L-methionine as the nitrogen source.

Identifier: FYPO:0009023
Synonyms: decreased vegetative cell growth on methionine nitrogen source
Parent terms: is a decreased vegetative cell population growth

Genes whose perturbation gives this phenotype (3):
- SPOM_SPNCRNA.1130 (ncRNA): SPNCRNA.1130+ (wild_type, Overexpression, cell growth assay) PMID:34984977
- SPOM_SPNCRNA.1154 (ncRNA): SPNCRNA.1154+ (wild_type, Overexpression, cell growth assay) PMID:34984977
- SPOM_SPNCRNA.256 (ncRNA): SPNCRNA.256+ (wild_type, Overexpression, cell growth assay) PMID:34984977
